Organism: Homo sapiens
Source: Harmonizome dataset CTD Gene-Disease Associations
Set type: disease
Association: gene-disease associations by manual literature curation
Measurement: association by literature curation

Genes (2609):
ITGA5, ENO1, SERPINB3, WWOX, NCOA3, TYMS, TPI1, TP63, PPIA, ITGB1, MRPL13, KRT6B, SOD2, MAPK3, MAPK1, ERCC2, KRAS, RARB, CYP1A2, AQP3, RACK1, STK11, HDAC1, HDAC2, CEBPA,
KRT1, PYCARD, MET, KRT14, KRT10, HSPB1, HCAR3, HCAR2, SFN, MT1A, MMP9, ANXA1, ANXA2, ANXA5, TSC1, HRAS, AREG, CSNK2B, TSC2, DSPP, TP53, VEGFA, CSNK2A2, CSNK2A1, LGALS7,
PTGS2, PTK2, IVL, GAPDH, PTGER1, CYP1B1, KNSTRN, FGFR1, CXCL8, SPRR1A, TGFB1, SIRT3, PGAM1, GSTM1, TERC, AKT1, HGF, UMPS, EGFR, CDH1, NFE2L2, SOX2, PRTFDC1, IFNA2, CRYAB,
LORICRIN, PIK3CA, MAL, SLC45A2, GPX1, HSPA8, VDAC2, SEM1, APOBEC3B, STAT3, PARP1, H2AX, BAX, CASP3, CDKN1A, BCL2, BCL2L1, CASP8, IL6, CASP9, GSTP1, CCND1, MYC, JUN, CCNB1,
RELA, BIRC2, MAPK8, FAS, NQO1, MDM2, CDKN1B, CTNNB1, TNF, NFKBIA, GADD45A, ABCB1, BIRC5, CEBPB, NFKB1, RAD51, ICAM1, SERPINB2, PCNA, DDIT3, TNFSF10, TOP2A, BAD, IL1A, FASLG,
RB1, MMP2, BRCA1, CDK1, TNFRSF10B, CAT, CYP1A1, IL1B, EGR1, MAPK14, FOS, MGMT, BIRC3, BID, EGF, CYCS, GCLC, SOD1, MKI67, IL10, HMOX1, PMAIP1, KLF4, CCNA2, HIF1A,
BAK1, CCL2, ATF3, CSF2, CDK4, APAF1, CXCL10, PPARG, NOS2, ABCC1, CD14, CD44, XIAP, GSK3B, HSPA5, CXCL1, CDKN2A, GDF15, POR, IGF1, XDH, TERT, MAPK9, ID2, IFNG,
ATM, HPRT1, MMP3, CDK2, SQSTM1, FYN, COL1A1, IL2, INSIG1, ABCC2, CASP2, MPO, CASP7, GSR, F3, CDC20, BBC3, PTGS1, FGF2, IGFBP3, BTG2, SP1, MCL1, BCL2L11, KEAP1,
IER3, IGF1R, DHFR, DNMT1, VCAM1, CYP3A4, BECN1, CCL20, ERCC1, TGFBR2, CDC25C, CASP6, STAT1, AURKA, ERBB2, MT2A, THBS1, IL4, BRCA2, TNFRSF1A, TRAF1, DUSP1, IL12B, IRS1, TIMP1,
ABCG2, MAP2K1, NEDD9, COL1A2, HSPA1A, S100A9, MMP1, GPX3, HSPA1B, CASP1, PLAU, SERPINE1, ABCC3, CCNE1, XRCC1, NR3C1, CCL5, TNFAIP3, XRCC5, IKBKB, CXCR4, UBE2C, S100A8, CCND2, CYP2E1,
BCL2A1, RRM2B, CTSB, MAP1LC3B, CDKN1C, EPHX1, PTTG1, ALDH1A1, SCD, FN1, RRM2, PROCR, TYMP, PIR, ALB, SLC3A2, CCN2, TNFRSF10A, TNC, EDNRB, G6PD, ACTA2, TNFSF9, BCL6, MAP2K4,
NME1, DUSP10, CLU, VIM, BNIP3, RAF1, MT1X, CD9, TIMP3, ABCC5, TXNRD1, GPX2, DPYD, ATF5, ATF4, KRT18, APEX1, SPP1, ODC1, CAV1, CCNG1, SLC7A11, DUSP4, NPM1, CFLAR,
ZEB1, FOSL1, KRT8, CCNB2, CDKN2B, IRF1, NOS3, PRC1, IGFBP5, XRCC6, PRNP, SPARC, MAD2L1, CDC25B, GJA1, SFRP2, GSTA4, PDGFRB, EDN1, NR4A1, SGK1, CALR, WEE1, HMGB2, GCLM,
E2F3, CD69, FOXO1, LDHA, CXCL2, RAD50, STMN1, CITED2, HMGCS1, SMAD3, MSMO1, RARA, AGR2, ID3, SRC, EEF2, TH, CKS2, DDIT4, NGF, BDNF, INHBA, TIMP2, SLC2A1, CTSD,
TAGLN, CCNE2, CASP4, FKBP5, BUB1, CSF1, CTSL, ITGAV, BLVRB, VCAN, MSH2, TPD52L1, PTEN, KCTD12, TANK, SLC2A2, CD86, PPP1R15A, COL3A1, BUB1B, IL1RN, TAP1, CTSH, KLF6, CCL7,
ABCC4, CD59, EIF4EBP1, KPNA2, SOCS3, PPARD, RBBP4, LGALS3, NUPR1, TUBB, RXRA, FGF1, XBP1, EPCAM, LIF, IL12A, E2F1, RGS2, BAG1, PRKCB, ASS1, CHEK1, NAT1, EMP1, PECAM1,
SRI, EPO, ACTB, GSTT1, UGT1A6, IFNB1, CLDN7, LGALS1, KRT6A, FASN, ADM, LPL, CAPN2, KRT17, GSS, IGFBP4, HSPE1, BCL3, ABL1, SKP2, LHB, CDA, DKK1, MBP, RPS6KB1,
KAT2B, IL1R2, AIFM1, HSP90AA1, FLT1, SLC16A1, SAT1, CCN1, IL18, LIG1, CXCL12, KLK3, CASP12, PDIA3, SRXN1, GSTO1, CCND3, PRKCD, APOE, NBN, MCM4, NCF2, CCL3, MAP2K6, NR1I2,
SLC7A5, IL1R1, CXCL9, HMGCR, TFRC, PTX3, FADD, CCNG2, GLS, HSPD1, FHIT, HBEGF, MMP13, KLF2, ISG15, DIABLO, CAPG, CXCL11, SNAI1, IL4R, LDLR, S100A4, PLAUR, GLRX, TRIB3,
SMAD2, PKP2, BTG1, VWF, GSN, CST3, VAV3, CDC6, GSTA1, STIP1, S100A10, LMNB1, IFRD1, NOX4, DNAJB9, NR1H3, ESR1, CYBA, NRP1, MALAT1, HMGA2, TRIM22, FANCG, CBX5, CDKN2D,
PPBP, PRKCH, NFKBIB, DUSP6, C1S, GADD45B, LGALS8, TGFBR3, CD4, BMAL1, TFPI2, KDM4B, TMPO, DNMT3B, ID1, SYNCRIP, ZFP36L1, PLPP3, EP300, NASP, DHRS2, DNAJB1, TLR4, GCH1, NRG1,
SLC2A3, MXD1, MAP2K3, TFPI, CP, ITGAM, TXNIP, CSF3, TK1, THBD, KIT, ARHGDIB, EEF1A1, NUSAP1, SERPINH1, DNMT3A, AR, BMP4, DDB2, PHLDA2, COL4A2, FDFT1, SREBF1, PDK1, BAG3,
CDKN2C, ME1, CHI3L1, EGR2, DCN, MAOA, HSP90B1, CDCA3, FHL2, REL, ATP1B1, PTGES, DUT, WNT5A, CREBBP, TP53INP1, FANCD2, EIF4A2, NFYA, NEK2, PCK1, UGT1A1, RPS6, HELLS, SERPINB8,
FANCC, BMI1, CXCL5, ETS1, CD40LG, HSPA9, ACOX2, HSF1, GHR, GSTM2, AHR, SLC29A1, RAD51AP1, LBP, ASPM, IGFBP2, LCN2, IFITM1, MAPT, KIF23, KITLG, TNFSF11, OGG1, CD40, PRKCE,
XRCC3, IGFBP7, MELK, XAF1, FSHB, CRP, PKM, BHLHE40, GRB10, ACKR3, TRAF2, NQO2, ELF3, G0S2, TSC22D3, NFKB2, PRKDC, UBC, LITAF, TNFRSF1B, ALDOA, BUB3, RAD54L, CYLD, FABP4,
JUNB, EEF1G, RELB, UGCG, KIF2C, TGFA, AKR1C3, MCM2, NAMPT, SMAD7, ACACA, XPC, SMAD1, MT1E, TFDP1, SNAI2, POLA1, HPGD, TGM2, MAP3K1, SLC1A1, CRABP2, DFFA, EIF2AK3, GGT1,
PRDX1, TRIB2, PCOLCE, PIM2, TXN, NOTCH1, ALDH2, GFI1, MLH1, NDC80, PHLDA1, AKT2, GBP1, IDI1, AURKB, TSC22D1, MAPKAPK2, LCK, ATR, S100P, GJB2, IGF2, APP, ABCG1, SLC20A1,
FOSL2, TCF7L2, ARF1, IL33R, TFAP2A, SP3, TMT1A, GATA3, CTH, OAT, CHEK2, RFC3, BMP2, MYLK, TGFBR1, PHGDH, DAPK1, MAPK10, ALDH1A3, TNFRSF9, PML, KLF10, MARCKS, ERN1, PMP22,
GLIPR1, ALOX12, SOCS1, PRDX2, PDCD4, CD38, LTF, LOX, IKBKG, NFIB, NCF1, EIF1, SNCA, PLD1, MCM5, OPTN, RFC5, JUND, CREB1, DRAM1, ZMYND8, PRKCA, FSTL1, ARL6IP5, RPS27L,
SRGN, EGR3, MICB, GSTA3, KIF20A, DHCR24, INPP1, IGFBP1, NDUFS8, TP53I3, RAC2, HSD11B1, CDKN3, ANXA3, PLK1, UNG, GSTM3, RGS16, MEF2C, BDH1, PLA2G4A, RUNX2, CCNA1, SLC31A1, MCM7,
CLDN4, C3, RAMP1, PIGA, NFKBIZ, NREP, MAP3K12, TJP3, H2BC5, DHRS3, MAF, USP18, BCL2L2, HES1, CD36, FGF7, BMP7, EIF5, HBB, PLIN2, IFI6, CALD1, CCNF, SESN1, CYBB,
SOX17, ATG5, JAK2, CHUK, GPR137B, CTSS, HMMR, IFIT1, ITPR1, EIF2A, FTH1, TLR2, PRDX6, HHIP, MAP2K2, LMNA, MCM6, TOB1, MT1M, ACSL1, SLC40A1, CFB, TIPARP, AHCY, IRAK1,
IER2, TMEM97, IL7, CDH2, ANGPTL4, UHRF1, FADS1, BNIP3L, CENPF, HERPUD1, TNFRSF19, ANLN, KIFAP3, DOK4, PLA2G2A, KLF5, STC2, DUSP14, SLC67A1, MGST1, HSD17B2, EIF4E, PSRC1, ITGB2, AFP,
COX6A2, CSE1L, RRAS, PTPRG, ACAA2, TPM3, EFNB2, ANGPT1, RSAD2, IL11, GPNMB, CDC25A, DUSP5, TGFB2, MAP4, NANOG, H4C3, PPP1CB, TYROBP, HAS2, C1QA, HSD17B7, IRS2, MVP, ZMAT3,
SOCS2, ZNF552, SIRT1, NAT2, FOXO3, ALPL, RGCC, LRRFIP1, STX3, HPCAL1, NFE2L1, IL17RB, MTOR, SQLE, SESN2, CLDN1, MFGE8, TPX2, TRIP13, BCL2L12, GRN, GART, HDAC4, CTTN, INPP4B,
SMYD3, H1-2, ALAS2, GADD45G, CAMK2A, CDC42, RHOU, EIF4G2, FCGR2A, GDF10, RUNX3, IL24, COL6A1, THY1, MUC1, MYBL2, UCHL1, PSAT1, AKR1B1, TFF1, RGL1, ALDH3A1, S100A2, DPP4, CDCA8,
RPL6, MXI1, DDIT4L, CDK6, CSF1R, MAP3K8, KLHL24, PPARA, KRT19, GCNT2, TPP1, CCL8, SOX18, ERBB4, TBL1XR1, CEBPD, YWHAE, TRIB1, CEACAM1, CYP19A1, PDGFB, RGS1, BASP1, CDCA7, H2BC21,
IRAK2, DUSP2, ANPEP, IFIT3, ECI1, VLDLR, MAFF, GPT, HSPH1, OLR1, ETS2, EZH2, LAMC2, NID1, DBN1, CDK5, GLUL, ATP1A1, GSTM4, CA2, GSTA2, PLAT, ENC1, PLK2, SULT1A1,
ITGAX, LSP1, RBPMS, RORA, POU5F1, SDC1, AKAP12, CYP2A6, RAD51C, RND3, SHMT1, AMACR, BSG, TP73, ENPP2, RAD23B, PPM1D, PROM1, STAT2, PDE4B, CCR2, E2F8, RAC1, PSMD12, CDH13,
SLCO2A1, BLM, BGN, ABTB2, AKR1C1, ATF2, CRYZ, SELL, MGP, PMS1, PDLIM5, TMSB4X, IVNS1ABP, B2M, ERRFI1, MSH6, NKD2, ASNS, TCF4, SOX4, LYZ, TNFAIP8, RPS6KA1, IER5, FDPS,
ARL4C, CCN4, F2, HSPB8, CXCL3, TUBB3, H1-0, TUBA4A, MOK, MIR200C, EXOC4, FBP1, CD34, KLF12, CXCL16, FAM107A, NFATC1, TCF19, PGK1, INSR, RHOB, PLCB1, PDXK, MT1G, GNL3,
HINT1, RHOBTB1, MYOF, PRLR, SIDT2, HLA-G, LMO2, TOP1, KDR, ALAS1, CKAP2, P2RX7, NINJ1, SRM, PIK3CD, CCL4, MME, CBX3, NEK6, NR4A2, NUDT4, MYH11, GABARAPL1, ABCA1, VDR,
EPHA2, WARS1, COL5A2, MYH10, PTHLH, CD68, ALDOC, NDRG1, ABCB4, ALAD, CPEB2, ABLIM1, GSPT1, OAS1, BST2, SELE, HSPA2, SULF2, MX1, AGT, PTCH1, PTPRC, SPTLC2, NRTN, CSRNP2,
ACO1, LDHB, COL4A1, ACADVL, TMSB10, TGM1, SLC39A8, TALDO1, CALM1, EEF1A2, CD52, BSCL2, RABGAP1L, GAS7, TAFA5, P4HB, SLC30A1, MCM3, PTPN11, IL7R, PLAAT4, NUMB, ECH1, SULF1, IL10RB,
EI24, TCF3, CGREF1, ITGA2, HIPK2, PIK3R1, CX3CL1, DLGAP5, RELN, NEDD4L, KIF1B, ADCY7, ARHGAP24, DFFB, MMD, SERTAD1, F2RL1, APOD, SMAD4, ARRDC3, HNRNPA2B1, GSTK1, CYP11A1, LRP8, COTL1,
CCPG1, STK17B, DLC1, HSDL2, DNAJA1, FABP5, PIM1, S100A11, CEBPG, CENPE, EIF5A, COL6A3, ATP2A2, MIR22HG, MPZL2, PCF11, GPHN, TNFAIP6, ENO3, PF4, PMEPA1, POLE2, FSCN1, HMGA1, RRAD,
GLI1, UCP2, ADIPOR2, UBD, SHC1, SPC25, TSPO, GAS2L3, SP100, YES1, SIVA1, ITGA3, FANCI, ITGB4, IL15, FHL1, IDH2, ECT2, TTK, FCER1G, LY96, GSK3A, SLC15A1, STK39, HTRA2,
VNN1, ALCAM, DIAPH3, MLPH, ARNT, SCUBE2, FEN1, QSOX1, RASSF1, C1QB, CD80, CREM, CKM, BORA, MED13L, PTPRN2, TOP2B, IFNA1, BCL10, SELENOP, IL2RA, MTHFD2, BRAF, RACGAP1, IRF7,
RPSA, ACSL3, HSPA4, TRIM2, DCK, EMP3, PSMB10, CHAF1A, MRE11, CACNA1C, CCL1, NRIP1, WT1, LCAT, GATA6, ARHGAP19, TMTC2, CD58, FAM20C, CD3G, PBX2, STK17A, LTBP2, ADIPOQ, FOXM1,
CTNNA1, MT1F, SLC7A14, UGT1A8, STAR, FBN1, COL18A1, MYCN, ACP5, F5, GBP2, CCAR1, MALT1, CKAP2L, TCF7, NPTX1, CD8A, RHOC, CEP55, LAMC1, GLA, PTN, ALOX5, CD74, BLOC1S2,
FAM171A1, EIF2S1, SERPINB5, PHYH, EPOR, BAMBI, GFRA1, ADRB2, LY6E, RRM1, ABCB6, SPRED2, PKIA, REV3L, ROR1, KHK, IRX3, PALS2, CHAC1, MYB, HSP90AB1, CYP3A5, EREG, PTGDS, EFNA1,
CBR1, CDCA5, RFC4, SMC4, TPD52, CSRP3, PTPN13, TNFRSF12A, FILIP1L, E2F5, ARHGAP5, LACTB2, CD70, MAGI1, FBXO32, PDIA4, ABCC6, GPC6, CERS4, WRN, CD24, PPIF, CDH11, PHEX, SORT1,
IFIT2, ZBTB16, FMO2, TIA1, F2R, MMP14, CDC42EP3, XRCC4, MIR34A, CDC27, SYNGR1, MSI2, G2E3, AKT3, FUCA1, MYOG, PDE4DIP, APC, FOSB, PGD, MMP7, SPHK1, BTG3, MTUS1, TNFRSF21,
LGALS3BP, NCAPH, PLK4, P4HA1, FDXR, LEP, ADAM19, MAPKAPK3, NPL, TRA2A, TUFM, PITPNC1, RFC2, PRPS1, TPM1, NRN1, KLF13, TAT, PDIA6, GTSE1, PSMA1, TLR3, SULT2A1, ATF6, ERBB3,
CBS, EPHA1, DEK, BTF3, ANK2, ABCA5, MAPK7, PEA15, YPEL5, LMCD1, NOLC1, SPAG5, SLC16A3, ISG20, PKIG, LPAR6, TEX30, KLHL23, MICA, SYBU, FAR2, PDK4, BHMT, EZR, GDNF,
ERCC4, NOX1, CLK1, POLB, PGF, GATA2, CSTA, TRIM24, MACF1, NEXN, GOLGA4, MYBL1, PTPRE, PDGFA, NR1I3, KRT5, PTPRF, TMX4, MFNG, OSBPL10, SKIC8, NFIL3, COCH, PSMA7, MYL1,
SHANK2, SLC47A1, CENPU, FNDC3B, LGALS2, TAF1D, VAMP8, MYO6, RBMS1, CYP26B1, CAMK2B, CDT1, CIDEA, SMOX, NCAPG, ABCD3, OSMR, FMO5, RBP1, CPT1A, CYP2D6, TMEM267, MMP12, VDAC1, CKS1B,
AHRR, SOS1, GEM, PSAP, PLXNA2, COX17, POSTN, ATXN3, BACE1, MERTK, IFITM2, DLK1, INSIG2, TF, TNFRSF10D, ABCA3, DUSP13B, PTP4A1, MT3, STAT6, SLC6A6, JAK1, TSLP, TFDP2, DNAJB4,
GAP43, ARRDC2, CD151, TOPBP1, ESCO2, ARG1, AXL, NAP1L1, NFAT5, ENO2, IL27RA, RPL26, COMMD3, ECM1, CDK5R1, TNFSF4, MTHFD1L, LIMA1, CD274, RPL17, DTYMK, PPM1B, PPM1A, ACO2, MYH7,
GMNN, TNNI3, CXCL14, S1PR1, MIR21, PAX6, LTB, CYP7A1, P2RX4, DKK3, CSF2RB, GULP1, PDCD5, DAXX, PLP2, RPS6KA2, PSIP1, LMO7, SRSF3, RSRP1, PELI1, CYP7B1, HSD11B2, CHFR, SLC24A3,
QKI, ELMO1, RGS20, TAF15, BLCAP, LYN, XPA, EPHX2, SLC22A5, CYP26A1, NBL1, PLOD3, UBE2L6, SCPEP1, SET, OLFM1, LTBP1, TACSTD2, NFATC3, KLF9, GCK, PPARGC1A, SIPA1L2, P2RX5, PTGES3,
PRR5L, MAD1L1, ALPK2, CUL5, SSBP2, EFNB3, NR1D2, IL13, DAB2, ATAD2, MAT2A, FZD1, RARRES1, TRAF4, INS, FBLN2, GFAP, CYB5R3, TRAP1, RAD23A, BIK, CENPA, MYO5A, GSTA5, APOB,
UPP1, ATP2B1, PGR, NTRK2, HNF4A, CKB, SDS, IFI44, FUT8, CA12, E2F7, MSX1, CHCHD3, METRN, NCKAP1, IL18R1, S100A3, GYPA, DEPDC1, WWC1, HSPA4L, CISH, SDC2, STS, SLC1A2,
AKR1B10, NET1, EPS8, PTPRK, PSMC3IP, CADM1, VCL, HDDC2, ANKRD13C-DT, MIR10A, ZNF385B, SP4, EIF1AX, PLEKHA2, MIR122, SLC2A5, TGIF1, PCSK6, NOTCH2, DBF4, SPSB1, ATP2B4, NFIC, PDGFRA, PPP3CA,
ZWINT, SLC27A2, IL6R, NES, CAPN1, PTGR1, ARG2, DCT, NFKBIE, MT1H, PBX1, LAPTM5, PABPC1, MT-CO2, APLP2, GM2A, ZNF827, ADSS2, SEC23A, MBNL3, NAIP, FCHSD2, CEP57, H2BC12, ZCCHC2,
HECA, KAT6B, SLC48A1, CD2AP, ATP5F1A, NRF1, RBL2, CHST7, WNT7B, CMSS1, SORBS1, PIK3R3, PGM1, TTC3, KIF22, IDE, GINS1, ZFAND2A, ALDH6A1, IGFBP6, SLC17A5, GPC4, CCL24, MANEA, GALNT7,
GASK1B, MPRIP, PLEKHA5, ACAT2, LTA, GATA4, FKBP4, A2M, GOT1, LAMB1, GLDC, INCENP, ESR2, RGS4, KIF11, FCGR2B, PSMA5, GPAT3, HNRNPH1, SPON1, GRPEL1, ATP1B3, PDLIM1, CYB5A, PALLD,
PDPK1, NKAIN1, HLA-F, PPAN, FXN, AAMDC, EDA2R, MR1, TSPAN31, ZNF165, PXDN, FARS2, JCHAIN, SLC44A5, AOPEP, APOBEC3C, TKT, CBR3, HMGB1, ELK1, TNNT2, COX5A, DCXR, CEL, H3-4,
SORL1, FOXN3, CNBP, SEL1L, TROAP, RGS17, HLTF, DES, DNAJB2, ANXA4, PARP2, STAU2, DNAJC9, CIDEB, NPC2, DST, ERCC5, CCDC198, ATP6V1A, C12orf57, PRKCZ, MS4A1, MIR34B, MIR10B, TTYH2,
ATG10, MYLIP, PTPN6, SLC27A1, PNRC1, TUBB2B, LAMA3, LAMA5, JARID2, ZMIZ1, MFN2, TNFSF13, EHBP1, PCK2, NTHL1, AKR1C2, NTF3, PTGER4, UCP1, ADAMTS1, SOX9, HSPA6, BDKRB2, ITGB6, H3-3B,
DNAJB6, KIF15, PSMC2, GREB1, SMC2, ADCY9, VAV2, MYBBP1A, TRIM28, FGF12, PMS2, VEGFC, RNF4, ANKRD11, ELK3, SHISA2, ESPN, UQCRFS1, TENT5C, CREBRF, FGFBP1, DUSP3, PON1, DENND2C, TSR1,
ALMS1, OGT, EFCAB7, CCL22, ANKRD1, ASMTL, BACH1, TNFAIP2, RPS19, LRRCC1, NUB1, CD55, HAMP, ITGA4, APOC1, TST, PODXL, PIK3R5, ATP7B, PELO, MFN1, NR4A3, EHD1, NFE2L3, DAD1,
EDNRA, MTURN, IFI27L2, AKR1A1, PPP1R1B, PTK2B, SELP, SFRP1, CAMK2D, IL13RA1, SHCBP1, SLC16A6, COQ8A, ASF1B, MIR150, MCTS1, MIR27B, MYO9A, TDRD3, PKNOX2, IFT20, TMEM117, NPPA, ZHX1, RPA3,
CD81, SPINT2, BCAT2, RTKN, SLC31A2, HLA-C, FGD4, LRBA, CDCA2, DCLK1, BARD1, DEPP1, FBLN1, CCR7, TFF3, CPS1, IGF2R, ADAM10, ITGB5, EXT1, LIMCH1, PAWR, TCF12, IL6ST, H2BC4,
FBXO5, TCP1, ACTG2, IDH1, JAG1, RIT1, AKAP9, HADH, ADORA2B, UGT1A7, KLRK1, SAP30, CD247, MIR34C, AKIRIN2, NLRP12, GUSB, RPS6KA3, CES3, NUCB2, CSK, SERPINB1, RGS10, NEUROD1, DHRS9,
STEAP1, RAB20, DYNC1H1, TINF2, TPP2, CYP2C9, NCOA7, PARD3, CTNND1, PIAS1, CENPI, TSHZ1, MYD88, PSD3, MLLT11, KCNH2, LPAR1, PSMB4, PLTP, CCDC186, H4C12, RARG, CPE, BDKRB1, MAP3K5,
RAB27B, ERCC6, F12, CASK, TRAF3, LYPLA1, HMGN2, ZWILCH, CTNNAL1, SIRT2, PAX8, MAPRE1, GJA4, MBNL1, ATG7, ITGB3, ASAH1, FST, TUBB2A, TNFRSF11B, SPATA18, RASA2, RGS13, SETMAR, TRIM26,
IFI16, IGSF11, CREB3, IL15RA, GSTZ1, HTATIP2, COL5A1, IL23A, FGFR4, INHBB, MECP2, HTRA1, HNRNPR, COX6A1, CLTC, PAK2, ACP3, PSME4, KNTC1, TIPIN, HIVEP2, ADRA1B, PAH, NOL3, S100G,
ID4, PPP2CA, RNF125, MYEF2, EFNA4, E2F6, RNF144A, CYP4F3, CSGALNACT1, CHST11, RNF19A, USP25, RBM47, FKBP1B, N4BP2L1, HOPX, EEF1D, B4GALT1, FZD5, NUDT1, MBD1, HJURP, HBP1, SERPINE2, CYP27A1,
ACLY, TGFB3, NR5A2, HMOX2, MAFG, TPM4, OSGIN1, SLPI, KCNA5, PRKD1, CRYL1, SQOR, FAM107B, TNFRSF11A, PSPH, ACHE, CD79A, EED, FBXL5, COX11, LILRB3, E2F4, STYX, SPRR2A, ST6GALNAC5,
PSMB5, ACACB, LRP1, ECHS1, FGF9, BCAT1, ARHGDIA, LIFR, RBL1, CYP24A1, GH1, S100A6, EHHADH, EPAS1, RPL5, TFAP2C, PFKFB4, LTBR, ETV4, NUDT7, PRKAB1, TRIM16, CDH3, MSX2, L1CAM,
ORC1, TSPAN8, F11R, PHLDA3, MMP10, MCM10, RCAN1, GAD1, ADORA2A, RBM17, CD27, ATP10D, USP36, WBP4, AMFR, ABCA12, PNMT, FCGR3A, CENPQ, RAB1A, CTHRC1, CEP68, CD2, PRR11, CCR1,
CYFIP2, NRCAM, ANP32E, KCNK1, MSLN, ARRB1, BCR, UBE2B, SDCBP, BLNK, CYC1, COMT, OXCT1, IGLL1, ORM1, C1orf21, PNMA2, CYP3A7, LEF1, ITGAL, EVI2A, AFF4, HCK, CREG1, ADAM8,
RECK, ATP5IF1, ABHD2, ERCC6L, NABP1, EIF4B, EXO1, KLK2, MRPS12, DNA2, RAB8A, SLCO4C1, SPRR1B, KCNMB4, DUSP11, NANOS1, CD5, ZDHHC14, ARHGAP10, PHTF1, GBP3, ABI2, FAM43A, TMEM47, FTL,
HDAC3, CLIC1, PRF1, IREB2, WNT4, HNRNPA1, AQP4, MUC5AC, RAPGEF4, LAMP3, SDHA, RIOK3, MAFB, YWHAZ, DNAJC3, RBBP8, RANBP1, SLC1A5, MAGEA6, CANX, SLC9A1, GSDME, MPHOSPH6, GNE, PINK1,
RPL7, HDAC5, HDAC9, TCEA2, ASAP1, MAPK13, AK3, ATP6V1C2, SLC43A3, PRL, UQCRC2, CETN3, ABTB3, IL16, RPS3, SERPINB9, RIPK2, RASGRP1, HSF2, FUT4, PFAS, TENM2, DICER1, CYP2U1, NF1,
AIG1, INHBC, DDX17, DYSF, MTF2, SP110, FRAT2, ICOSLG, DIO2, NT5E, CCL11, GPX4, PLD2, COL6A2, DSP, CCL19, AGO2, GREM1, TWIST1, MPG, ZEB2, ARPC1B, ST3GAL1, DUSP8, PROS1,
SPTBN1, PER1, LIG4, NTN4, FASTK, SCRN1, ITM2A, HLA-E, LARP1B, OSER1, POLK, CD3E, FAM110B, VAMP4, TMTC1, PRICKLE2, DNER, NETO2, BBS9, ARID4B, SMC6, ITGA6, DMD, AOX1, SFPQ,
TSHR, GCHFR, MKNK2, CACNA2D1, DLG1, SRSF5, POU2F1, CFD, SLC38A2, CTSK, HEXB, HSD3B1, PON2, ADA, MVD, CES1, CFTR, MIR125A, AFG2A, PVT1, SLC9A9, LAIR2, MECOM, LPO, IFI30,
PLA1A, CCNC, ETFB, TM4SF1, SLC25A1, HAO2, FANCL, CUX2, LIMS1, NCK1, IFT25, FYB1, ADI1, STAMBPL1, FOXO4, NUAK1, PEX3, PBK, SLC22A8, APOA1, IL5, AGXT, ACTN1, STOM, STAT5B,
SERINC3, AQP9, ANKRD37, MMP8, IL10RA, ETV5, CFL1, MBL2, CXADR, DMBT1, KCNJ2, CPT1B, RTN1, CRADD, GABRP, UCHL5, SLC39A11, ERC2, SYCP3, ERMP1, SNRPA1, TNK2, TRIAP1, ARAP2, HDHD3,
SOD3, GPAM, DGAT2, MYL9, CCR5, C4B, FZD2, PCDH7, NIBAN1, MAP3K6, TP53BP1, SGCE, NUDT12, LRRC58, ZDHHC11, THADA, LILRB1, LENG8, C21orf91, ZNF823, BOK, COL12A1, LXN, RAMP2, IL2RB,
EIF4G1, H2AC6, CELF2, SWT1, SLC25A10, METAP2, PDE4D, LYRM4, MAP2, TFAM, SLC19A1, PFKFB3, GRIA1, ANAPC5, DAPK2, GP1BB, KANK1, FAF1, STAG1, UBA7, UBE2K, CORO1C, CIITA, FABP6, MADD,
IL12RB2, FAABTP, DEPTOR, DVL1, SPATA20, APH1B, ANP32A, LCP1, TRAF6, WSB1, CNN1, PTPRD, FAH, ZBTB20, SCARB1, G6PC1, MIF, SELENBP1, SSRP1, KLK6, NFATC2, SERPINA5, KRT16, UAP1, NXF1,
TNFSF14, SEPTIN4, AGTRAP, BBS4, IDS, SOCS5, FMOD, PHF11, AUTS2, CENPH, PLEKHO1, TBL1X, NCAPG2, EGLN1, LOXL2, MED1, SLC39A4, PDLIM7, ENPP1, EIF4A1, KL, TUBA1A, UGDH, CST7, HHAT,
MIR132, UROS, MPP3, CCDC136, SETDB2, CES2, TXNL1, SAA3P, VCP, ATP8B1, MX2, SSTR2, SELENOW, GSTM5, PLCG1, CYP2S1, HAL, SPRY2, FOXA1, SCHIP1, HOXA5, RNF128, PSMD7, RNF19B, ATP5ME,
GRIK5, IL32, RPL37, ETV6, SGO2, TSC22D2, PLEKHB1, ATP8A1, ROBO1, CYB5R1, FLG, ACP1, MARS1, MKLN1, NDUFV1, SRPK1, COL2A1, OLFML3, FUS, HSD17B10, ASPH, CSRP2, ESPL1, E2F2, GINS2,
HAVCR1, TGFBI, EOMES, RAB27A, CLYBL, THNSL2, CSPG4, REV1, CLN8, CREB5, NMU, STK4, EML4, ATG12, PKP4, NEAT1, CD200, RBPJ, MN1, PEMT, ADAMTS4, MUTYH, COX7A2, RPS11, TNFRSF14,
PCCB, SATB1, RIPK4, LRRC28, UPK3A, CCDC18, BCL2L15, KIFC1, MAML2, GLO1, PLSCR1, SMAGP, PPL, RAB7A, MITF, PLEKHG1, P2RY2, MIR203A, POLD1, MDK, GRIN1, NBPF10, IDI2-AS1, INHBE, H1-8,
YWHAG, NTRK1, PITPNM2, PIDD1, OSM, ITM2B, NEK4, MMP16, DUSP16, NCF4, MBD2, CLIP4, GPM6B, LAMA1, FERMT2, PTPN22, GMDS, TRA2B, EHD4, PALM2AKAP2, FRMD6, OAS2, DEDD2, NCOA2, PER2,
FGFR3, NR2F1, MYO1B, DLD, C5, ACSL5, SMN2, CTSV, TUBD1, RNF2, ULBP2, GTF2E2, WDSUB1, LRRK1, MIR29A, RAB22A, RFX3, ARHGAP21, PAPLN, GCNT3, UBE3A, PCYT1A, FGF18, BMP5, FOXJ1,
TPBG, THPO, GRB7, BCKDHB, CYP4F2, MEIS2, EIF4EBP2, MAP3K4, FOXC1, NR5A1, SERPINA3, CLDN3, FAT1, SCNN1A, AOC1, PRKAA1, PAICS, RHOA, SRSF1, MSR1, CALB1, PRIM1, SDF2L1, KYNU, CD63,
WIPI1, PRKN, PIK3C2A, WNT11, SKA1, PSMD11, FAM111A, RAP1GAP, MATN2, LRIG1, EFEMP2, KLHL21, POLR1B, TDRD7, TUBB4B, PDLIM3, DEPDC1B, TBX21, NDUFS3, AGL, FAM162A, LY6D, SEC62, KNG1, PSMA4,
HHEX, HNF1A, ANKMY2, ZNF148, POU2AF1, NDFIP2, FAM81A, ANXA10, MAPKAP1, AARS1, NFATC4, RPS24, SULT2B1, MLEC, LNPEP, TUBA1C, BAIAP2L1, BAG2, PRDM2, ZFAND5, CDC45, ABCF2, CHRNE, ELF1, PLEKHA6,
IFRD2, RAB3B, FAM13A, PTGER2, ELN, PRSS23, SAA1, FABP1, NPPB

Gene set: Carcinoma, Squamous Cell
Link: http://ctdbase.org/detail.go?type=disease&acc=MESH:D002294
